Signature: Ovarian_Berchuck05_26genes
Species: Homo sapiens
Database: GeneSigDB
Description: Table 2. Genes used in tree and linear discriminant models of short-term versus long-term survival Abbreviation: LDM  linear discriminant model.
Tissue: Ovarian
Study organism: Human
Platform: affy_U133A
Source paper: PMID 15897565, Table21

Genes (24):
- TSPAN13 (tetraspanin 13)
- NUDT4 (nudix hydrolase 4)
- ABCD3 (ATP binding cassette subfamily D member 3)
- DROSHA (drosha ribonuclease III)
- WFS1 (wolframin ER transmembrane glycoprotein)
- MAL (mal, T cell differentiation protein (MAL blood group))
- HSPB2 (heat shock protein family B (small) member 2)
- SRD5A1 (steroid 5 alpha-reductase 1)
- VAPB (VAMP associated protein B and C)
- CSTF3 (cleavage stimulation factor subunit 3)
- PKP4 (plakophilin 4)
- SSR1 (signal sequence receptor subunit 1)
- HNMT (histamine N-methyltransferase)
- EED (embryonic ectoderm development)
- TXNDC9 (thioredoxin domain containing 9)
- SRPRB (SRP receptor subunit beta)
- SERP1 (stress associated endoplasmic reticulum protein 1)
- PLOD2 (procollagen-lysine,2-oxoglutarate 5-dioxygenase 2)
- GTF2H1 (general transcription factor IIH subunit 1)
- EXPH5 (exophilin 5)
- CNKSR1 (connector enhancer of kinase suppressor of Ras 1)
- PRKAR1B (protein kinase cAMP-dependent type I regulatory subunit beta)
- YY1 (YY1 transcription factor)
- LYPLA2 (lysophospholipase 2)
